antifungal innate immune response
Rattus norvegicus, Gene Ontology annotations

An defense response against a fungus mediated through an innate immune response. An innate immune response is mediated by germline encoded components that directly recognize components of potential pathogens.

Identifier: GO:0061760
Parent terms: is a innate immune response; is a defense response to fungus
Aspect: biological process
Evidence codes: IBA biological aspect of ancestor; IEA electronic annotation; ISO sequence orthology; ISS sequence or structural similarity

Genes annotated directly (9):
- Clec4e (C-type lectin domain family 4, member E): involved in, ISS; IBA; ISO
- Clec4b2 (C-type lectin domain family 4, member B2): involved in, IBA
- Clec4a (C-type lectin domain family 4, member A): involved in, IBA; ISO
- Card9 (caspase recruitment domain family, member 9): involved in, ISS; IEA; ISO
- Bcl10 (BCL10, immune signaling adaptor): involved in, ISS; IEA; ISO
- Cx3cr1 (C-X3-C motif chemokine receptor 1): involved in, ISS; ISO
- Clec4a3 (C-type lectin domain family 4, member A3): involved in, IBA
- Clec4d (C-type lectin domain family 4, member D): involved in, ISS; IBA; ISO
- Rarres2 (retinoic acid receptor responder 2): involved in, IEA

Genes annotated directly: involved in, ISO (6):
Clec7a, Defb4, Defb44, Defb5, Myo1f, Plcg2
